late endosome localization variant
Caenorhabditis elegans, WormBase phenotype annotations

Any variation in the subcellular localization of membrane bound organelles, known as late endosomes,  that traffic material from early endosomes to internal compartments of the cell, such as lysosomes or the Golgi apparatus, compared to control.

Identifier: WBPhenotype:0002105
Parent terms: is a endosome localization variant

Genes whose perturbation gives this phenotype (28):
- arp-1 (Actin): (RNAi) WBPaper00041129
- arp-11 (Actin-related protein 10): (RNAi) WBPaper00041129
- C32D5.11 (RING-type domain-containing protein): (RNAi) WBPaper00041129
- cap-1 (F-actin-capping protein subunit alpha): (RNAi) WBPaper00041129
- cap-2 (F-actin-capping protein subunit beta): (RNAi) WBPaper00041129
- dhc-1 (Dynein heavy chain, cytoplasmic): (RNAi) WBPaper00041129
- dlc-1 (Dynein light chain 1, cytoplasmic): (RNAi) WBPaper00041129
- dnc-1 (Dynactin subunit 1;Dynein associated protein domain-containing protein): (RNAi) WBPaper00041129
- dnc-2 (putative dynactin subunit 2): (RNAi) WBPaper00041129
- dyci-1 (WD_REPEATS_REGION domain-containing protein): (RNAi) WBPaper00041129
- dylt-1 (DYnein Light chain (Tctex type)): (RNAi) WBPaper00041129
- dyrb-1 (Dynein light chain roadblock): (RNAi) WBPaper00041129
- F25H2.4 (MPN domain-containing protein): (RNAi) WBPaper00041129
- F49C12.12 (DUF1648 domain-containing protein;Ribonuclease kappa): (RNAi) WBPaper00041129
- hpo-34 (Protein kinase domain-containing protein;ZM domain-containing protein): (RNAi) WBPaper00041129
- ifo-1 (Intermediate Filament Organize): (RNAi) WBPaper00041129
- lis-1 (Lissencephaly-1 homolog): (RNAi) WBPaper00041129
- lpin-1 (LNS2/PITP domain-containing protein): (RNAi) WBPaper00041129
- M117.3 (14-3-3 domain-containing protein): (RNAi) WBPaper00041129
- nud-1 (Nuclear migration protein nudC): (RNAi) WBPaper00041129
- nud-2 (Protein nud-2): (RNAi) WBPaper00041129
- par-1 (Serine/threonine-protein kinase par-1): (RNAi) WBPaper00041129
- par-3 (PDZ domain-containing protein;Partitioning defective protein 3): (RNAi) WBPaper00041129
- par-5 (14-3-3 domain-containing protein;14-3-3-like protein 1): (RNAi) WBPaper00041129
- par-6 (Partitioning defective protein 6): (RNAi) WBPaper00041129
- rfip-1 (FIP-RBD domain-containing protein): (RNAi) WBPaper00041129
- unc-116 (Kinesin heavy chain): (RNAi) WBPaper00041129
- ZC262.7 (Kinesin motor domain-containing protein): (RNAi) WBPaper00041129
